Latrepirdine H1-Antihistamine Action
Homo sapiens, SMPDB, Enrichment Map gene sets

Identifier: SMP0062623

Genes (8):
- GNAQ (G protein subunit alpha q)
- GNB1 (G protein subunit beta 1)
- GNG2 (G protein subunit gamma 2)
- HRH1 (histamine receptor H1)
- ITPR1 (inositol 1,4,5-trisphosphate receptor type 1)
- NFKB1 (nuclear factor kappa B subunit 1)
- PLCB1 (phospholipase C beta 1)
- PRKCB (protein kinase C beta)
